Transcription factor: ZNF670 (zinc finger protein 670)
Species: Homo sapiens
Database: ChEA3 tissue library, muscle
Content: genes co-expressed with the factor in samples of this tissue

Co-expressed genes (300):
TGDS TEX30 TMEM216 BRIX1 TMA16 RSL24D1 BNIP1 RNF113A TOMM5 PSMG2 PSMA5 CNIH1 SNRPB2 ALG5 RP11-302B13.1 HAUS1 NIFK DGUOK RPS23 TMEM35B SF3B6 SNW1 RPS18 CFAP36 IFT25
NRBF2 DERL2 EEF1E1 FRG1 SS18L2 TBP PFDN4 CASP6 POC5 TRMT112 RPS19 ZCCHC17 SFR1 RPS12 RPL34 EXOSC1 CKLF ANAPC10 PTRH2 RPL35A LY96 MBIP TAF12 RP11-318K12.3 RMND1
ORC5 RFC1 ADPRM DPY30 CDK7 RPL26L1 METTL18 NXT1 DAD1 BUD31 MAGOHB IQCB1 MAGOH PDCD10 RPL7P29 COX7A2L SNRPE MCTS1 NR2C2AP TBCA SNRPD2 DYNLT1 RPL21P110 RP4-706A16.3 SLC66A1LP
RPS14 RPS27A MED10 TXN TMEM243 RBIS CH17-13I23.3 RPS27 RPL31 NOP10 CFDP1 RP11-347C18.1 RPL7 PPIL3 ACP1 RPL41 RPP21 RPP40 FRG1CP AK6 LRRC75A RPS4XP4 LSM8 CIRSR COMMD6
SRP19 GGCT THYN1 POLR2H SC22CB-1E7.1 CCDC59 BTF3L4P2 CHMP5 PPIL4 IFT52 RPL36AL EAPP RP11-624L12.1 CCDC174 CTB-55P19.1 C11orf58 RPS6 POLR2K CTD-3193K9.1 TRAPPC2B CEP15 TAF9 ARL3 RBM7 RBM34
AP000797.1 RPL17P22 EIF3KP2 SEC61G NOL7 RPS18P9 SWI5 RP11-496H15.2 SEC62 RPL21P7 TMCO1 NMI RP11-399N22.3 RP11-330L19.2 RP1-199H16.6 PIERCE2 RPS27P23 SUMO1 RPS3AP25 DRC10 PBDC1 AC092651.1 ZCCHC7 CLP1 DUSP11
DDX50 ARL13B RP4-796I17.5 FRG1JP RPL36 RPL34P6 RP11-524O24.2 RPL17P51 RP11-114H23.3 RPS27P15 RAE1 OSTC PSMA2 LRIF1 RP11-405L18.4 RPL15 TIMM9 AC104843.4 AC025750.5 RP1-181J22.1 RP11-235D19.2 RPL23AP57 NUDT5 RPL3P7 RPS13
CD58 CFAP96 CTB-47B11.1 RPL37P6 RP1-102E24.1 GLRX2 RPS27L NACA3P SPCS2 RP11-983G14.3 RP11-415I12.1 RP11-572P18.1 MED31 DDIT3 AC093106.4 CNIH4 RP11-77G22.2 SSBP1 AC144530.1 RPL32P29 RPL12P33 IFT43 RPS8P10 RP11-159H3.1 RPL21P10
SUMO2 RPL34P31 RP11-25I15.1 RPS23P9 RP11-203F10.6 RPL34P27 RP4-612B18.1 AP000281.1 RPL12P17 PAK1IP1 TMEM258 RTRAF RPL12P1 FTLP2 GTF2B UBA52P5 SELENOF ACTL6A RP11-392P7.1 RP4-756H11.5 KRTCAP2 RPL32 RPL18AP3 RP11-112J1.1 TVP23B
SNRPFP1 RP3-476K8.4 PPIH RPS18P12 TMEM60 RPL31P1 RP11-100N21.1 RP11-383G10.3 RP11-289K10.1 SEC61B RPLP0P6 SEM1 RPS26P43 TTC9C RPLP1 SSR4 RPL21P75 DNAJC8 RP11-346C16.4 RPL34P34 AC027612.6 ABRACL RPL21P11 RPS3AP5 CTD-2014B16.2
LRR1 RPL31P3 RP11-247I13.3 TMEM18 RPL6P7 RP11-267J23.1 RPL3P3 AC093142.2 RP3-406A7.3 RP11-214O14.1 RPL18AP8 CKS1B RP11-157G21.2 RPL36AP40 POLR3C RPL3P4 RP11-314A20.1 TSLP SDAD1 PHAX RPL6P27 RPL34P1 RPL36AP21 CTD-3236F5.1 TMEM256
RPL31P11 RPL9P2 RPL21P111 RP11-179H18.5 CENPS AC145212.1 RPS4XP22 TBPL1 ERICH2 RPL19P21 FTLP3 DCAF13 RPP38 AC108059.2 RPL35 AC009414.1 AC111155.1 RPL34P18 BPGM RP11-570G20.1 CTD-2410N18.1 TMEM208 MED27 RP11-296O14.1 CTD-2287O16.1
